# DMRT2 (doublesex and mab-3 related transcription factor 2)

Organism: Homo sapiens
Source: ChEA3 tissue library, lymphatic
Content: genes co-expressed with the factor in samples of this tissue

Co-expressed genes (300):
COL17A1, KRT5, KRT31, TBATA, ASCL1, PAX1, NTF4, S100A14, FOXN1, PSMB11, CCL25, FATE1, DSC3, ST8SIA2, DEFA6, SLC27A6, PRL, IRS4, PNMA8A, JPH1, SLC46A2, HES3, CCR9, FAM163A, DSG3,
PRSS16, CYP26B1, ABCD3, PRKCG, STOX1, TP63, C11orf16, GJB6, CALN1, RAG1, ZBED2, CD1B, MAPK4, RAB42, KRT32, CST4, SMPD3, CTD-2105E13.6, NAT14, IL17REL, CD1E, EPX, PKP1, PAFAH2, NKAIN4,
HTR5A, OR10AC1, KRT15, CLEC2L, SERPINB12, AIRE, EPHB6, LIN28B, SSTR3, RAG2, GRAP2, CFC1, ADA, SLC17A8, DDR1, ELOVL4, CAPSL, EMILIN3, PDYN, PLEK2, HS3ST6, CTSV, CSH1, RHPN1, GABRA1,
AGTR2, OLFM3, SLIT1, MTA3, KRT33B, TSC22D1, CIB2, FOXO6, NXPH2, IL36A, CD8B, KRT19P1, MT4, RP1-37N7.5, PTCRA, CDH3, KRT14, TRBV4-3, GAS2L1P1, DSG1, KRT17, CCK, SLC18A2, HDAC7, ZNF750,
GAL3ST4, MUC15, GAST, DEFA8P, BHLHE23, AC104389.2, DCC, ADORA2A, STMN1, AXIN2, CD1A, TRBV12-4, NUCB2, SLC6A1, WFDC5, CBX2, KRT17P1, PTP4A2, NEUROG1, CAPN11, KCNIP3, PABPC4L, LACRT, ZNF496, PITPNM2,
PSIP1, TCF7, KRT2, CNTNAP2, DEFB4A, KCNA1, TERT, IVL, LZTFL1, SERPINB13, TRBV12-5, COL27A1, GPR87, PLTP, GKN1, C22orf31, CSN2, SOWAHA, SFN, SIX2, ITM2A, EPHA1, KRT77, MPPED1, PXYLP1,
KRT38, CYMP, KRT9, HAND1, MYB, EPHX2, KRT1, CALML5, LGALS7, KRT16, CRYGN, KRT79, PPP2R3B, MAL, SLC7A3, FRMD1, UHRF1, SPINK6, SOX4, KRT6A, FBXL12, SCGB2A2, OR10R1P, DLEU7, NPFFR2,
GSE1, S100A7, PNMA8B, COL11A2, NPPC, SLC35F3, TRBV4-1, TRBV5-1, RP11-872D17.8, TRIM43, SPRR2G, CD3G, IKZF2, ALPK2, KRTDAP, LIPK, SBSN, CRIPTO, PLXDC1, BIRC2, TRBV12-3, PTGDR2, CCDC8, TCF12, SPRR1B,
PTK7, KRT71, CSN1S1, PEX5, TMPO, CARD18, PLCL1, OR7E122P, TRBV9, TMEM72, MAP1A, SSBP3, CD4, TOP2A, TUBB, WNK2, ENTHD1, DIPK1C, SPRR4, UGT3A2, SH2D1A, SH3TC1, KRT10, FYB2, CHRNA3,
SPINK5, PGLYRP4, HAO2, LETM1, CYP2U1, IGFL1, PTPRD, PITHD1, AQP3, FOXG1, ADGRB2, IRS1, IGHV3-57, GPR31, LIG4, KRT6C, KRT12, HMGB1, GLI2, NPTX1, TRBC2, SMC4, CD1C, NLGN4X, LAIR1,
RGS10, GCNT4, SAMD1, LRRC10B, RP11-766F14.2, H1-10, PRG2, SMIM24, GIP, NREP, GABRA5, E2F2, HMGN2, LSM3P3, FOXD4L3, CTB-14A14.2, PAX9, INTS1, RP11-83M16.4, GALNT7, TRAV2, HSPA8P20, TRBV20-1, LEF1, TRBV7-2,
CLEC1A, CCR12P, LY75, ENPP3, EDEM1, CAPN6, ATL2, IGDCC4, KREMEN2, NEURL3, SH2D7, IGF2BP1, LMNB1, RNASEH2B, TFDP2, LBR, TP53AIP1, PTPRT, RIPK4, DRD1, USP32P1, THEMIS, XCR1, KRT17P2, TIA1
